# ESCO2 (establishment of sister chromatid cohesion N-acetyltransferase 2) (part 1 of 2)

Organism: Homo sapiens
Source: GTRD 20.06
Method: at least one ChIP-seq meta-cluster of the factor in the promoter, -1000 to +100 bp from the transcription start site

Bound genes (4098):
A2M-AS1, AAAS, AACS, AADAT, AAR2, AARS2, AATBC, ABCA15P, ABCA17P, ABCA3, ABCA4, ABCB6, ABCC12, ABHD12, ABHD14A-ACY1, ABHD14B, ABL1, ABR, ABT1, ABTB1, AC003986.2, AC003991.1, AC004584.1, AC004803.1, AC004825.2,
AC004839.2, AC004908.2, AC005224.1, AC005519.1, AC005523.1, AC005609.4, AC005618.1, AC005906.2, AC005972.1, AC005972.3, AC006483.2, AC006960.3, AC007601.2, AC007686.3, AC007834.1, AC008115.1, AC008438.2, AC008572.1, AC008914.1, AC009061.1, AC009097.4, AC009126.1, AC009292.2, AC009320.1, AC009509.2,
AC009720.1, AC009961.1, AC010319.5, AC010735.2, AC010761.6, AC010883.1, AC010894.3, AC011005.4, AC011374.1, AC011516.1, AC012615.1, AC013394.1, AC015726.2, AC015802.4, AC015813.1, AC015912.3, AC015967.1, AC016257.1, AC016722.3, AC016773.1, AC017100.1, AC017104.3, AC018761.2, AC019211.1, AC020611.2,
AC020978.4, AC020978.5, AC022113.1, AC022364.1, AC022509.4, AC022784.3, AC023300.1, AC025165.5, AC025437.4, AC025754.1, AC026202.2, AC062004.1, AC064807.3, AC068987.2, AC073263.2, AC073283.2, AC073288.2, AC073314.1, AC073316.1, AC073657.1, AC074212.1, AC074286.1, AC078852.2, AC079305.1, AC079305.3,
AC084082.1, AC087392.5, AC087623.2, AC090791.1, AC090826.2, AC091062.1, AC092117.1, AC092807.2, AC092807.3, AC093248.1, AC093503.1, AC093512.1, AC093523.1, AC093904.1, AC095057.2, AC098614.1, AC099524.1, AC100778.3, AC103724.3, AC103925.1, AC104389.2, AC104564.2, AC104640.1, AC104695.4, AC106028.2,
AC106799.1, AC106874.1, AC108868.2, AC110285.5, AC110769.1, AC112220.2, AC114803.1, AC118553.1, AC118658.1, AC121761.2, AC123595.2, AC124861.1, AC125603.1, AC125613.1, AC126773.6, AC127002.2, AC129492.2, AC133106.1, AC134312.6, AC134682.1, AC137630.3, AC142472.1, AC145285.3, AC233992.3, AC242426.2,
AC242426.3, AC244453.2, AC244517.11, AC254633.1, ACAA1, ACAD11, ACAD8, ACAP2, ACBD4, ACOT13, ACP2, ACP3, ACSF3, ACSL3, ACSS2, ACTB, ACTMAP, ACTN2, ACTN4, ACTR10, ADAM11, ADAM15, ADAM22, ADAMTS1, ADAMTS17,
ADAMTS7, ADAMTS7P4, ADAMTSL4, ADAP2, ADAT1, ADAT2, ADGRB3, ADGRF3, ADGRL1, ADGRL2, ADGRV1, ADHFE1, ADIPOR1, ADNP, ADORA2A, ADPGK, ADPRS, ADRA1B, ADRA1D, ADRA2B, ADRM1, ADSL, ADSS1, AEBP2, AFF1,
AGAP2, AGAP3, AGK, AGK-DT, AGL, AGO2, AGO3, AGPS, AGPS-DT, AGXT, AHCYL1, AHCYL2, AHNAK, AHNAK2, AHRR, AHSA2P, AIF1L, AIMP2, AJUBA, AK1, AKAP1, AKAP19, AKAP7, AKIP1, AKIRIN1,
AL009181.1, AL031665.2, AL049597.2, AL049775.3, AL050403.2, AL109811.4, AL117378.2, AL121985.1, AL132801.1, AL133396.2, AL133445.2, AL137802.2, AL138831.1, AL138885.2, AL138899.1, AL157888.1, AL158151.3, AL161668.1, AL161729.1, AL161785.3, AL162171.1, AL162591.2, AL162595.2, AL353708.1, AL353732.1,
AL353803.4, AL356488.2, AL358933.1, AL359182.1, AL359710.1, AL359764.1, AL365295.1, AL390066.1, AL392046.1, AL445490.1, AL445685.1, AL449423.1, AL513122.2, AL513211.1, AL513314.1, AL583722.2, AL590867.1, AL591222.1, AL645941.1, ALAS1, ALCAM, ALDH1A2, ALDH1L1, ALDH3A2, ALDH4A1,
ALDH7A1, ALDOA, ALG1, ALG10B, ALG2, ALG3, ALG5, ALKBH2, ALKBH3, ALOX12B, ALPL, AMFR, AMIGO2, AMMECR1, AMN1, AMOTL1, AMOTL2, AMPD3, AMPH, ANAPC16, ANAPC5, ANKAR, ANKDD1A, ANKHD1, ANKHD1-EIF4EBP3,
ANKMY1, ANKRD13D, ANKRD18B, ANKRD2, ANKRD20A3P, ANKRD20A5P, ANKRD31, ANKRD36, ANKRD36B, ANKRD46, ANKRD62, ANKS6, ANO6, ANO7, ANO8, ANP32B, ANP32E, ANTKMT, ANTXR2, ANXA2, AOC2, AOPEP, AP000347.2, AP000769.2, AP000894.4,
AP000936.1, AP000944.1, AP001107.3, AP001107.5, AP001266.2, AP001972.4, AP002358.1, AP002478.2, AP003031.1, AP003071.1, AP003123.1, AP004609.1, AP004609.3, AP005432.2, AP1G1, AP1G2, AP2M1, AP2S1, AP3M2, AP3S1, AP3S2, AP4B1, AP4E1, AP5S1, APAF1,
APBA2, APBB1, APBB3, APC2, APCDD1L, APCDD1L-DT, APMAP, APP, APP-DT, APPL1, AQP7, AQR, ARAP1, ARAP3, ARB2A, ARF1, ARF4, ARGLU1, ARHGAP11B-DT, ARHGAP22, ARHGAP24, ARHGAP26, ARHGAP40, ARHGDIA, ARHGEF11,
ARHGEF17, ARHGEF17-AS1, ARHGEF2, ARHGEF26, ARHGEF26-AS1, ARHGEF40, ARID1A, ARID2, ARID4B, ARK2N, ARL1, ARL14EPL, ARL16, ARL2, ARL2-SNX15, ARL2BP, ARL6IP5, ARL6IP6, ARL8A, ARMC12, ARMC6, ARMC7, ARMH3, ARPC3, ARPC4,
ARPC4-TTLL3, ARPC5L, ARPP19, ARRDC2, ARRDC3, ARRDC4, ARSG, ARTN, ASAH1, ASAP2, ASB1, ASB5, ASB6, ASF1B, ASGR1, ASH1L, ASTL, ASXL1, ATAD2, ATAT1, ATF1, ATF6, ATF6-DT, ATF7, ATF7-NPFF,
ATF7IP, ATG10, ATG101, ATG12, ATG16L1, ATG2A, ATG3, ATG4B, ATG4C, ATG4D, ATG5, ATG9B, ATL1, ATL2, ATMIN, ATN1, ATOH8, ATOSA, ATOSB, ATP13A4, ATP1B3, ATP2B1, ATP2B4, ATP5IF1, ATP5MC2,
ATP5ME, ATP6V0A1, ATP6V0C, ATP6V0CP3, ATP6V1G1P2, ATP6V1G2, ATP6V1G2-DDX39B, ATP8B1-AS1, ATP8B4, ATXN10, ATXN2L, ATXN3, AURKAIP1, AUTS2, AVL9, B2M, B4GALNT1, B4GALT4, B4GALT6, B4GALT7, B9D1, BAG1, BAK1, BARHL1, BASP1,
BASP1-AS1, BATF2, BATF3, BBLN, BBS1, BBS12, BBS9, BBX, BCAP29, BCAR1, BCAR3, BCAS3, BCAS4, BCAT2, BCDIN3D-AS1, BCL11B, BCL2L1, BCL2L11, BCL3, BCL6B, BCL7A, BCL9L, BCR, BCRP8, BCYRN1,
BDKRB1, BDKRB2, BEND6, BEST1, BEST3, BFSP1, BHLHE40, BHLHE40-AS1, BHLHE41, BICD2, BICRA, BIN1, BIVM, BLCAP, BMP1, BMPER, BMPR1A, BMS1, BMS1P4, BMS1P4-AGAP5, BNC2, BNIP1, BNIP3L, BOK, BOLA3,
BOLA3-DT, BORCS8, BPHL, BPTF, BRD2, BRF1, BRF2, BRMS1, BRPF3, BRSK1, BRWD1, BSCL2, BSN-DT, BTBD1, BTBD3, BTBD7, BTK, BUB1B, BX284668.6, C10orf88, C10orf90, C12orf76, C14orf93, C15orf61, C17orf113,
C17orf75, C18orf32, C19orf12, C19orf25, C1orf105, C1orf220, C1QTNF1, C1S, C20orf203, C20orf96, C21orf58, C2CD5, C3orf36, C3orf49, C5AR1, C5orf47, C7orf25, C8orf58, C9, CA11, CA2, CAAP1, CAB39, CABIN1, CACNA1A,
CACNA1H, CACNA2D1, CACNA2D4, CAD, CALB2, CALM1, CALM3, CALR, CAMK1, CAMK2D, CAMKMT, CAMSAP1, CAMTA1, CANX, CAPN2, CAPN7, CAPRIN1, CAPS2, CAPZA1, CARD19, CARMIL2, CARNMT1, CASC11, CASKIN2, CASP2,
CAST, CASZ1, CAT, CATSPERG, CAV1, CAV2, CAV2-DT, CBFA2T3, CBL, CBLN2, CBLN3, CBX3, CBX7, CC2D2A, CCAR2, CCBE1, CCDC107, CCDC117, CCDC124, CCDC142, CCDC144A, CCDC144CP, CCDC152, CCDC159, CCDC171,
CCDC194, CCDC24, CCDC25, CCDC34, CCDC42, CCDC57, CCDC77, CCDC83, CCDC85A, CCDC88A, CCDC88B, CCDC88C, CCDC91, CCDC92, CCDC9B, CCM2, CCN1, CCNB3, CCNC, CCND1, CCNE2, CCNJL, CCNK, CCNL1, CCR5,
CCT6B, CD274, CD34, CD47, CD72, CD8A, CDAN1, CDC14A, CDC16, CDC25B, CDC25C, CDC37, CDC42EP4, CDC6, CDCA2, CDH12, CDH23, CDH24, CDIP1, CDK11A, CDK17, CDK5RAP1, CDK5RAP2, CDK5RAP3, CDK9,
CDKL1, CDKL3, CDKL4, CDKN1B, CDKN2A, CDKN2AIP, CDKN2B-AS1, CDKN2C, CDPF1, CDS2, CDV3, CEBPB, CEBPD, CEBPZ, CELF5, CENPB, CENPP, CENPS, CENPS-CORT, CENPU, CENPX, CEP350, CERK, CERS2, CES2,
CES5A, CETN3, CETN3-AS1, CFAP20, CFAP20DC-AS1, CFAP298, CFAP298-TCP10L, CFAP46, CFAP52, CFAP65, CFAP68, CFAP74, CFL1, CFL2, CFLAR, CFLAR-AS1, CGN, CGNL1, CHAF1B, CHD1L, CHD2, CHD3, CHD9, CHIC2, CHIT1,
CHML, CHMP5, CHN1, CHRM1-AS1, CHRM3, CIAO2B, CIAPIN1, CIB4, CIC, CIDEB, CIITA, CILK1, CIMIP5, CIRBP, CISD3, CITED4, CKAP5, CLASP1, CLASRP, CLDN1, CLDN11, CLDN14-AS1, CLDN16, CLN5, CLN8,
CLN8-AS1, CLPB, CLPP, CLTA, CLTB, CLU, CLUL1, CMTM3, CMTM6, CMTM7, CMTR1, CMTR2, CNBP, CNEP1R1, CNN3, CNNM2, CNOT4, CNOT8, CNP, CNPY1, CNPY2, CNTNAP2, COA5, COA6, COA7,
COG8, COIL, COL16A1, COL27A1, COL6A4P1, COL7A1, COL8A2, COL9A2, COMMD2, COMMD7, COMTD1, COPG1, COPRS, COPS2, COPS5, COPS6, COPS7B, COQ10B, COQ4, COQ9, CORO1C, CORO7, CORO7-PAM16, COX16, COX20,
COX5A, COXFA4L3, CPA4, CPAMD8, CPEB2, CPED1, CPNE7, CPNE8, CPSF1, CPSF2, CPSF4, CREB1, CREB3L1, CREBBP, CREM, CRKL, CRLF1, CROCCP2, CRTAM, CRTAP, CRTC3, CRYBG3, CRYGS, CRYM, CS,
CSHL1, CSK, CSMD1, CSMD3, CSNK1A1, CSNK1G1, CSPP1, CSRNP2, CSRP1, CSRP1-AS1, CST9, CSTPP1, CT62, CTBP1, CTBP2, CTDSP1, CTDSP2, CTDSPL, CTDSPL2, CTNNA1, CTNNA1-AS1, CTNNB1, CTPS1, CTPS2, CTR9,
CTSA, CTSB, CTSL, CTTN, CTU2, CUEDC1, CUL4A, CUX1, CWC27, CXCL12, CYBRD1, CYP1B1, CYP1B1-AS1, CYP24A1, CYREN, CYRIB, CZIB, CZIB-DT, DAB1, DAB2, DAP3, DAPK2, DAXX, DAZAP1, DBN1,
DBNDD1, DCAF11, DCAF6, DCAF8, DCBLD2, DCDC1, DCLK2, DCLRE1B, DCTN6, DCTN6-DT, DCTPP1, DDAH1, DDB2, DDX1, DDX11L5, DDX17, DDX19A, DDX19A-DT, DDX19B, DDX23, DDX3X, DDX47, DDX55, DDX6, DDX60L,
DECR1, DEDD2, DEF8, DEGS1, DELE1, DENND10, DENND1C, DENND2B, DENND3, DENND4C, DENR, DEPDC4, DGKA, DGKQ, DGKZ, DGLUCY, DGUOK, DHFR, DHRS11, DHRS13, DHRS4-AS1, DHRS7, DHX8, DIAPH1, DIDO1,
DIP2A, DIP2B, DIRAS2, DIRC3, DISC1, DKK1, DLC1, DLG3, DLGAP4, DLGAP4-AS1, DLL3, DLX1, DLX2-DT, DLX4, DMAC2L, DMAP1, DMGDH, DMKN, DMTN, DMXL1, DNAAF3, DNAAF5, DNAAF9, DNAH10, DNAH2,
DNAI4, DNAI7, DNAJA2, DNAJA2-DT, DNAJB12, DNAJB13, DNAJC11, DNAJC19, DNAJC2, DNAJC24, DNAJC25, DNAJC25-GNG10, DNASE2, DNER, DNLZ, DNM1, DNM2, DNMBP, DNMT3A, DNTTIP2, DOCK6, DOK1, DOLK, DOP1A, DPCD,
DPF3, DPH5, DPH5-DT, DPH7, DPY19L4, DPYSL2, DPYSL3, DR1, DRC12, DRC4, DRC8, DRD1, DRG2, DSEL-AS1, DST, DSTYK, DTNA, DTWD1, DTWD2, DTX3L, DTX4, DUS1L, DUSP1, DUSP13B, DUSP18,
DUT, DUT-AS1, DVL1, DVL3, DYNC1LI1, DYNC2I2, DYNLL1, DYNLRB2, DYNLT2B, DYRK4, DZANK1, E2F3, E2F6, EAPP, EBAG9, ECE2, ECHDC2, ECSIT, ECT2, EDAR, EDC4, EDEM1, EDN1, EEF1A1P23, EEF1D,
EEF2, EEFSEC, EEIG1, EEIG2, EFCAB13, EFCAB7, EFEMP1, EFHC1, EFL1, EFNA3, EFNA5, EFNB1, EFTUD2, EGFR, EGLN3, EHBP1, EHBP1L1, EHD1, EHD2, EID1, EIF2A, EIF2AK1, EIF2B2, EIF2D, EIF3F,
EIF4A3, EIF4E2, EIF4EBP1, EIF4ENIF1, ELAC2, ELAVL1, ELF3, ELK4, ELL, ELN, ELOA-AS1, ELOB, ELOVL1, ELOVL2, ELOVL2-AS1, ELP3, EMC1, EMC3, EMC4, EMG1, EMG1-1, EMILIN3, EML1, EML2, ENGASE,
ENPP3, ENSG00000004866, ENSG00000105889, ENSG00000120341, ENSG00000120709, ENSG00000124593, ENSG00000133961, ENSG00000139323, ENSG00000144785, ENSG00000145979, ENSG00000148362, ENSG00000151067, ENSG00000154874, ENSG00000156273, ENSG00000158169, ENSG00000159216, ENSG00000163156, ENSG00000163602, ENSG00000166848, ENSG00000167774, ENSG00000169093, ENSG00000173366, ENSG00000175170, ENSG00000177418, ENSG00000180385,
ENSG00000181135, ENSG00000181222, ENSG00000182621, ENSG00000185168, ENSG00000186301, ENSG00000186369, ENSG00000186493, ENSG00000188002, ENSG00000196605, ENSG00000196826, ENSG00000197536, ENSG00000197943, ENSG00000198106, ENSG00000203761, ENSG00000203804, ENSG00000204685, ENSG00000206828, ENSG00000213228, ENSG00000213644, ENSG00000214106, ENSG00000214999, ENSG00000215154, ENSG00000215177, ENSG00000215440, ENSG00000215900,
ENSG00000216519, ENSG00000216523, ENSG00000220412, ENSG00000223419, ENSG00000223458, ENSG00000223478, ENSG00000223503, ENSG00000223508, ENSG00000223725, ENSG00000223745, ENSG00000223768, ENSG00000224032, ENSG00000224321, ENSG00000224358, ENSG00000224361, ENSG00000224366, ENSG00000224786, ENSG00000225138, ENSG00000225407, ENSG00000225506, ENSG00000225511, ENSG00000225513, ENSG00000225521, ENSG00000225969, ENSG00000226239,
ENSG00000226604, ENSG00000226747, ENSG00000226954, ENSG00000227036, ENSG00000227775, ENSG00000227790, ENSG00000227946, ENSG00000228015, ENSG00000228043, ENSG00000228175, ENSG00000228293, ENSG00000228404, ENSG00000228432, ENSG00000228512, ENSG00000228624, ENSG00000228839, ENSG00000228903, ENSG00000228933, ENSG00000228953, ENSG00000229204, ENSG00000229388, ENSG00000229498, ENSG00000229582, ENSG00000229766, ENSG00000230084,
ENSG00000230104, ENSG00000230185, ENSG00000230337, ENSG00000230695, ENSG00000230866, ENSG00000231207, ENSG00000231547, ENSG00000231909, ENSG00000231991, ENSG00000232065, ENSG00000232202, ENSG00000232788, ENSG00000233081, ENSG00000233352, ENSG00000233720, ENSG00000233825, ENSG00000233975, ENSG00000234233, ENSG00000234279, ENSG00000235151, ENSG00000235237, ENSG00000235371, ENSG00000236255, ENSG00000236307, ENSG00000236333,
ENSG00000236352, ENSG00000237073, ENSG00000237126, ENSG00000237166, ENSG00000237193, ENSG00000237453, ENSG00000237879, ENSG00000237980, ENSG00000237982, ENSG00000238058, ENSG00000238164, ENSG00000238166, ENSG00000238221, ENSG00000238344, ENSG00000239332, ENSG00000239828, ENSG00000239899, ENSG00000240006, ENSG00000240875, ENSG00000241146, ENSG00000242242, ENSG00000243766, ENSG00000244513, ENSG00000244573, ENSG00000244619,
ENSG00000244668, ENSG00000245281, ENSG00000245330, ENSG00000245526, ENSG00000245552, ENSG00000245750, ENSG00000246250, ENSG00000246334, ENSG00000246889, ENSG00000247199, ENSG00000247570, ENSG00000247699, ENSG00000248161, ENSG00000248235, ENSG00000248821, ENSG00000248993, ENSG00000249216, ENSG00000249240, ENSG00000249494, ENSG00000249572, ENSG00000249740, ENSG00000250115, ENSG00000250195, ENSG00000250264, ENSG00000250299,
ENSG00000250634, ENSG00000250767, ENSG00000250770, ENSG00000250914, ENSG00000251151, ENSG00000251550, ENSG00000251604, ENSG00000253186, ENSG00000253390, ENSG00000253445, ENSG00000253549, ENSG00000253720, ENSG00000254042, ENSG00000254286, ENSG00000254363, ENSG00000254456, ENSG00000254854, ENSG00000254893, ENSG00000255054, ENSG00000255136, ENSG00000255254, ENSG00000255267, ENSG00000255508, ENSG00000255568, ENSG00000255790,
ENSG00000255835, ENSG00000255872, ENSG00000255900, ENSG00000256007, ENSG00000256164, ENSG00000256206, ENSG00000256594, ENSG00000256632, ENSG00000256646, ENSG00000256826, ENSG00000256950, ENSG00000257303, ENSG00000257327, ENSG00000257767, ENSG00000257808, ENSG00000257830, ENSG00000258017, ENSG00000258101, ENSG00000258186, ENSG00000258230, ENSG00000258376, ENSG00000258446, ENSG00000258569, ENSG00000258674, ENSG00000258691,
ENSG00000259054, ENSG00000259059, ENSG00000259215, ENSG00000259251, ENSG00000259288, ENSG00000259354, ENSG00000259372, ENSG00000259467, ENSG00000259474, ENSG00000259522, ENSG00000259564, ENSG00000259595, ENSG00000259784, ENSG00000259867, ENSG00000259943, ENSG00000260057, ENSG00000260173, ENSG00000260209, ENSG00000260213, ENSG00000260249, ENSG00000260338, ENSG00000260411, ENSG00000260420, ENSG00000260430, ENSG00000260498,
ENSG00000260537, ENSG00000260572, ENSG00000260624, ENSG00000260650, ENSG00000260669, ENSG00000260702, ENSG00000260923, ENSG00000260927, ENSG00000261002, ENSG00000261029, ENSG00000261242, ENSG00000261522, ENSG00000261635, ENSG00000261884, ENSG00000261886, ENSG00000262633, ENSG00000262681, ENSG00000262691, ENSG00000262879, ENSG00000263237, ENSG00000263293, ENSG00000263370, ENSG00000263917, ENSG00000264289, ENSG00000264488,
ENSG00000264668, ENSG00000266302, ENSG00000266955, ENSG00000267001, ENSG00000267047, ENSG00000267110, ENSG00000267140, ENSG00000267280, ENSG00000267325, ENSG00000267334, ENSG00000267395, ENSG00000267396, ENSG00000267416, ENSG00000267446, ENSG00000267471, ENSG00000267475, ENSG00000267532, ENSG00000267598, ENSG00000267750, ENSG00000267751, ENSG00000267760, ENSG00000267858, ENSG00000267986, ENSG00000268186, ENSG00000268784,
ENSG00000268858, ENSG00000269038, ENSG00000269646, ENSG00000269954, ENSG00000269961, ENSG00000270177, ENSG00000270504, ENSG00000270607, ENSG00000270761, ENSG00000270982, ENSG00000271040, ENSG00000271192, ENSG00000271253, ENSG00000271443, ENSG00000271495, ENSG00000271538, ENSG00000271849, ENSG00000271888, ENSG00000271949, ENSG00000272081, ENSG00000272146, ENSG00000272172, ENSG00000272192, ENSG00000272195, ENSG00000272259,
ENSG00000272282, ENSG00000272410, ENSG00000272438, ENSG00000272617, ENSG00000272662, ENSG00000272741, ENSG00000272869, ENSG00000272888, ENSG00000272894, ENSG00000272921, ENSG00000273004, ENSG00000273049, ENSG00000273345, ENSG00000273537, ENSG00000273674, ENSG00000274430, ENSG00000274874, ENSG00000275198, ENSG00000275386, ENSG00000275646, ENSG00000276609, ENSG00000276678, ENSG00000276685, ENSG00000276718, ENSG00000276784,
ENSG00000276949, ENSG00000277444, ENSG00000277466, ENSG00000277524, ENSG00000278050, ENSG00000278144, ENSG00000278893, ENSG00000278901, ENSG00000279063, ENSG00000279140, ENSG00000279253, ENSG00000279602, ENSG00000279708, ENSG00000279711, ENSG00000279742, ENSG00000279806, ENSG00000279809, ENSG00000279840, ENSG00000279877, ENSG00000279884, ENSG00000279886, ENSG00000279901, ENSG00000279983, ENSG00000280132, ENSG00000280303,
ENSG00000280320, ENSG00000280331, ENSG00000280363, ENSG00000280400, ENSG00000280414, ENSG00000280530, ENSG00000280890, ENSG00000280916, ENSG00000282527, ENSG00000282988, ENSG00000283151, ENSG00000283263, ENSG00000283352, ENSG00000283627, ENTPD2, ENTPD4, ENTPD6, ENTREP3, EOGT, EPAS1, EPB41L4B, EPHA4, EPHB1, EPHB3, EPHB4,
EPM2AIP1, EPO, EPOR, EPS8, EPS8L1, ERAP1, ERBB3, ERBIN, ERC1, ERCC1, ERCC4, ERCC6L2, ERCC6L2-AS1, ERFE, ERI2, ERLIN2, ERP29, ERP44, ESCO2, ESPL1, ESR2, ESRP2, ETFRF1, ETNPPL, ETV4,
EXD3, EXOC3L1, EXOC7, EXOSC3, EXOSC4, EXT1, EXTL3, EZH1, F13A1, F2R, F5, FA2H, FAAP20, FAAP24, FABP5P3, FADS1, FADS2, FAM107A, FAM117B, FAM133B, FAM133GP, FAM151B-DT, FAM157A, FAM174C, FAM177B,
FAM193A, FAM193B, FAM209A, FAM20B, FAM220A, FAM221A, FAM227B, FAM228B, FAM237A, FAM240C, FAM3C, FAM43A, FAM50B, FAM81A, FAN1, FANCA, FANCI, FAR2-AS1, FARP1, FARP2, FASTK, FBRS, FBXL14, FBXL17, FBXL19,
FBXL2, FBXL7, FBXO10, FBXO11, FBXO21, FBXO22, FBXO38, FBXO43, FBXW7, FCGRT, FCHO1, FCHO2, FDXACB1, FEM1A, FEM1B, FGD6, FGF10, FGF10-AS1, FGF18, FGF19, FGF8, FGFBP2, FGFR1, FGGY, FHAD1,
FHIP2A, FHOD3, FIBCD1, FILIP1L, FITM2, FKBP10, FKBP3, FKBP7, FLII, FLJ33534, FLNB, FLVCR2, FMN2, FMNL3, FMO5, FNDC11, FNDC3B, FNDC5, FNTB, FOSL2, FOXF1, FOXJ2, FOXJ3, FOXL1, FOXM1,
FOXP1, FOXP2, FPGT, FPGT-TNNI3K, FRA10AC1, FRG1, FRG1-DT, FRG1HP, FRMD5, FRMD6-AS1, FRS3, FSAF1, FSCN1, FSIP2, FSTL1, FTCD, FTSJ3, FUT8, FXN, FXYD5, FXYD6, FXYD7, FYN, FZD5, G6PD,
GABBR2, GAD1, GADD45B, GADD45GIP1, GADL1, GALK1, GALK2, GALNT10, GALNT12, GALNT16, GALNT7-DT, GAN, GAREM1, GARNL3, GAS5, GAS7, GASK1B, GASK1B-AS1, GATA3, GATA3-AS1, GATA6-AS1, GATAD1, GATAD2A, GBA1, GBX2,
GBX2-AS1, GCC2-AS1, GCFC2, GCLM, GCNT1, GDF5, GDF9, GDPD1, GDPD5, GEMIN7, GFAP, GFI1B, GFM1, GFM2, GFUS, GGACT, GGCTP1, GGPS1, GGT7, GGTA1, GH1, GHRHR, GHRLOS, GIN1, GINM1,
GINS1, GINS4, GK5, GLI1, GLI2, GLIPR1L1, GLIPR1L2, GLRA1, GLRX, GLT8D2, GLTP, GLUD1P3, GLYATL1-AS1, GMEB2, GMPPB, GNAI1, GNAI2, GNAL, GNAS, GNAT1, GNB4, GNPAT, GOLGA1, GOLGA4-AS1, GOLT1A,
GON7, GOSR2, GPAT4, GPATCH2L, GPCPD1, GPHRA, GPN3, GPNMB, GPR107, GPR137, GPR156, GPR162, GPR35, GPRC5B, GPX8, GRAMD1A, GRAMD2B, GREB1L, GREB1L-DT, GREM1, GRIA2, GRIK4, GRIN2A, GRINA, GRK5,
GRM8, GRPEL1, GRPR, GRSF1, GSAP, GSE1, GSK3B, GSK3B-DT, GSTCD, GSTP1, GSTZ1, GTF2A1, GTF2A1-AS1, GTF2H2C, GTF2IRD1, GTF3C3, GTF3C5, GTPBP3, GUK1, GULP1, GUSBP11, GYS1, H1-10, H2AC7, H2AZ2-DT,
H3-3B, H3C1, H3C11, H3C6, H3P3, H3P42, H3P9, H4C13, H4C4, HAAO, HADHA, HAND2, HAND2-AS1, HAPLN1, HARS1, HARS2, HAS2, HAT1, HAUS4, HAUS7, HCFC2, HCN1, HDAC10, HDAC11, HDAC5,
HDAC7, HDAC8, HDGF, HDGFL3, HDLBP, HEATR5A-DT, HECTD1, HEG1, HEMK1, HERC1, HERC3, HERPUD1, HERPUD2, HERPUD2-AS1, HES6, HEXB, HEXD, HEXIM1, HGFAC, HGS, HGSNAT, HIBCH, HIC1, HIF1A, HINT1,
HINT3, HIRA, HLA-DMA, HLCS, HLTF-AS1, HLX, HLX-AS1, HM13, HM13-IT1, HMCES, HMGA1, HMGCS1, HMGXB3, HMOX1, HNRNPA2B1, HNRNPM, HNRNPUL1, HOOK2, HOXA10, HOXA13, HOXA4, HOXA6, HOXA7, HOXB-AS1, HOXB2
